Organism: Dictyostelium discoideum
Source: Gene Ontology annotations
Aspect: biological process
Evidence codes: IDA direct assay; IEP expression pattern; IMP mutant phenotype; TAS traceable author statement

Genes annotated directly (15):
- acgA (adenylate cyclase): acts upstream of or within, IEP PMID:18640994 | involved in, IMP PMID:14718564
- cap (cyclase associated protein): acts upstream of or within, IMP PMID:16138906
- chcA (clathrin heavy chain): acts upstream of or within, IMP PMID:14617352; IMP PMID:1522112
- dstC (signal transducer and activator of transcription family protein): acts upstream of or within, IMP (has input glucitol; part of sorocarp development) PMID:22944283
- limC (LIM-type zinc finger-containing protein): involved in, IDA PMID:12374734
- limD1 (LIM-type zinc finger-containing protein): acts upstream of or within, IMP PMID:12374734
- lvsB (BEACH domain-containing protein): involved in, IMP PMID:11872142
- pcp (hypothetical protein): acts upstream of or within, IMP PMID:23938384
- ptpC (phosphotyrosine phosphatase ptp3): involved in, IMP PMID:18305004
- rab14 (Rab GTPase): acts upstream of or within, IMP PMID:8898366
- rabS (Rab GTPase): acts upstream of or within, IMP PMID:27240981
- regA (cAMP phosphodiesterase): acts upstream of or within, TAS PMID:14718564
- rtoA (hypothetical protein): acts upstream of or within, IMP PMID:10747962
- spkA-1 (ARK family protein kinase): involved in, IDA PMID:14593072
- spkA-2 (ARK family protein kinase): involved in, IDA PMID:14593072

Further genes annotated to more specific terms (147):
- DDB_G0285365 (hypothetical protein)
- svkA (STE20 family protein kinase)
- psmD2 (26S proteasome non-ATPase regulatory subunit 2)
- myoM (Rac guanyl-nucleotide exchange factor)
- act12 (hypothetical protein)
- cupG (calcium up-regulated protein)
- rab2A (Rab GTPase)
- rabG2 (Rab GTPase)
- fcpA (hypothetical protein)
- dokA (histidine kinase)
- cnrF (EF-hand domain-containing protein)
- cupB (calcium up-regulated protein)
- pgtC (hypothetical protein)
- clmA (ANTH domain-containing protein)
- phgA (RabGAP/TBC domain-containing protein)
- syn5 (t-SNARE family protein)
- act19 (hypothetical protein)
- act6 (hypothetical protein)
- DDB_G0267924 (Na+/K+ ATPase)
- abcG21 (ABC transporter G family protein)
- act16 (hypothetical protein)
- sigF (hypothetical protein)
- syn7A (syntaxin 7)
- psmD11 (26S proteasome non-ATPase regulatory subunit 11)
- cupF (calcium up-regulated protein)
- rabN1 (Rab GTPase)
- canA (CaM-dependent protein phosphatase, catalytic subunit)
- syn1B (t-SNARE family protein)
- mhcA (myosin II heavy chain)
- arpB (actin related protein 2)
- ap2a1-1 (adaptor-related protein complex 2, alpha subunit)
- rabY (Rab GTPase)
- act9 (hypothetical protein)
- rapA (Ras GTPase)
- act21 (hypothetical protein)
- cnbA (CaM-dependent protein phosphatase, regulatory subunit)
- hatA (actin binding protein)
- act4 (hypothetical protein)
- cln3 (Batten's disease protein Cln3 family protein)
- rab8B (Rab GTPase)
- cupI (cup family protein)
- gppA (glycoprotein gp100)
- corA (WD-40 repeat-containing protein)
- DDB_G0272783 (major facilitator superfamily protein)
- act20 (hypothetical protein)
- rabO (Rab GTPase)
- syn16B (t-SNARE family protein)
- act14 (hypothetical protein)
- sec1 (Sec1-like family protein)
- rab2B (Rab GTPase)
- dhkJ (HisK family protein kinase)
- vti1A (v-SNARE family protein)
- lvsA (BEACH domain-containing protein)
- p2xC (hypothetical protein)
- rab1B (Rab GTPase)
- eIF4e (eukaryotic translation initiation factor 4E)
- abcB1 (ABC transporter B family protein)
- vasP (vasodilator-stimulated phosphoprotein)
- sybB (synaptobrevin domain-containing protein)
- DDB_G0277667 (cyclin domain-containing protein)
- DDB_G0294571 (Rab GTPase)
- smt1 (hypothetical protein)
- DDB_G0277391 (cyclin-related 2 family protein)
- dymB (dynamin B)
- ykt6 (longin domain-containing protein)
- cupC (calcium up-regulated protein)
- aqpA (major intrinsic protein family protein)
- pyk3 (DPYK family protein kinase)
- mgp1 (Cdc15/Fes/CIP4 domain-containing protein)
- p2xA (P2X receptor)
- cpiC (cystatin A3)
- rab1C (Rab GTPase)
- hspL (heat shock protein Hsp20 domain-containing protein)
- syn6 (hypothetical protein)
- yakA (DYRK family protein kinase)
- psmC4 (26S protease regulatory subunit 6B)
- proB (profilin II)
- sodC (superoxide dismutase)
- DDB_G0280955 (RabGAP/TBC domain-containing protein)
- act2 (hypothetical protein)
- gapA (IQGAP-related protein)
- DDB_G0289309 (hypothetical protein)
- cprA (cysteine proteinase 1)
- act1 (hypothetical protein)
- DDB_G0289063 (hypothetical protein)
- cupA (calcium up-regulated protein)
- hd (Huntingtin family protein)
- rab32A (Rab GTPase)
- rab21 (Rab GTPase)
- cupH (cup family protein)
- act5 (hypothetical protein)
- ap1b1 (adaptor-related protein complex 1, beta 1 subunit)
- rab8A (Rab GTPase)
- rabM (Rab GTPase)
- sybA (synaptobrevin domain-containing protein)
- abpA (actin binding protein A)
- rab1A (Rab GTPase)
- act8 (hypothetical protein)
- act11 (hypothetical protein)
- act13 (hypothetical protein)
- napA (component of SCAR regulatory complex)
- splB (protein kinase, TKL group)
- tspC (tetraspanin family protein)
- cupD (calcium up-regulated protein)
- xacA (RhoGAP domain-containing protein)
- krsA (MST subfamily kinase)
- rab11B (Rab GTPase)
- vmp1 (TMEM49 family protein)
- cpnA (copine A)
- DDB_G0274805 (SH3 domain-containing protein)
- DDB_G0269418 (osmotically inducible family protein)
- ctnA (component of the counting factor complex)
- rabL (GTP binding protein RARE7L)
- pgtB (hypothetical protein)
- abpC (actin binding protein)
- DDB_G0279829 (DUF1295 family protein)
- rab7A (Rab GTPase)
- DDB_G0279443 (hypothetical protein)
- adcA (FYVE-type zinc finger-containing protein)
- DDB_G0289571 (hypothetical protein)
- cofA (hypothetical protein)
- p2xE (hypothetical protein)
- hspK (heat shock protein Hsp20 domain-containing protein)
- ap2a1-2 (adaptor-related protein complex 2, alpha subunit)
- syn8B (hypothetical protein)
- apm1 (clathrin-adaptor medium chain AP-1)
- rab5B (Rab GTPase)
- syn7B (hypothetical protein)
- hspI (heat shock protein Hsp20 domain-containing protein)
- rab7B (Rab GTPase)
- syn10 (hypothetical protein)
- comA (actin binding protein)
- vti1B (hypothetical protein)
- rab11A (Rab GTPase)
- DDB_G0293712 (longin domain-containing protein)
- act7 (hypothetical protein)
- rabR (Rab GTPase)
- hatB (actin binding protein)
- p2xB (hypothetical protein)
- cupJ (cup family protein)
- p2xD (hypothetical protein)
- act15 (hypothetical protein)
- vwkA (Alpha kinase family protein)
- hatC (actin binding protein)
- rabA (Rab GTPase)
- sigJ (hypothetical protein)
- DDB_G0274237 (DUF614 family protein)

GO term: response to osmotic stress
Any process that results in a change in state or activity of a cell or an organism (in terms of movement, secretion, enzyme production, gene expression, etc.) as a result of a stimulus indicating an increase or decrease in the concentration of solutes outside the organism or cell.
Identifier: GO:0006970
Synonyms: osmotic response; osmotic stress response
Parent terms: is a response to stress; is a response to abiotic stimulus
Child terms with annotated genes: hypotonic response (71); hyperosmotic response (65); response to salt stress (17); cellular response to osmotic stress (16)
